# receptor guanylyl cyclase signaling pathway (GO:0007168)

Organism: Drosophila melanogaster
Source: FlyEnrichr library GO Biological Process GeneRIF
Set type: genes linked to the term through PubMed papers that mention both

Genes (9):
- cher (cheerio)
- Gyc76C (Guanylyl cyclase at 76C)
- PlexA (Plexin A)
- vari (varicose)
- CG42637 (uncharacterized protein)
- pbl (pebble)
- Sema1a (Semaphorin 1a)
- for (foraging)
- sog (short gastrulation)
